Factor: U2AF2 (U2 small nuclear RNA auxiliary factor 2) (part 1 of 2)
Species: Homo sapiens
Database: GTRD 20.06
Method: at least one ChIP-seq meta-cluster of the factor in the promoter, -1000 to +100 bp from the transcription start site

Bound genes (5027):
AAGAB, AAMDC, AANAT, AAR2, AARS2, AASDH, AATF, ABAT, ABCA11P, ABCA15P, ABCB1, ABCB6, ABCB8, ABCB9, ABCD3, ABCF1, ABCG5, ABCG8, ABHD12, ABHD13, ABHD14B, ABHD16A, ABHD17B, ABI2, ABITRAM,
ABLIM1, ABT1, AC003102.1, AC004839.2, AC004895.1, AC005332.4, AC005342.1, AC005523.1, AC006064.1, AC007029.1, AC007250.1, AC007637.1, AC007950.2, AC008115.3, AC008438.2, AC008440.3, AC008572.1, AC008574.1, AC008686.1, AC008738.1, AC008897.2, AC009126.1, AC009133.2, AC009133.4, AC009163.7,
AC009309.1, AC009407.1, AC009446.1, AC009560.1, AC009961.1, AC010271.2, AC010327.5, AC010654.1, AC010907.2, AC010976.1, AC010997.2, AC010997.5, AC011445.2, AC011468.5, AC011815.1, AC012306.2, AC012313.9, AC012485.1, AC012615.4, AC015795.1, AC015849.2, AC015912.3, AC016700.3, AC016738.1, AC017083.1,
AC017104.3, AC018521.2, AC018761.2, AC020765.2, AC020910.5, AC020922.4, AC020978.4, AC022098.4, AC022146.2, AC022167.2, AC022364.1, AC022558.3, AC023137.1, AC024267.6, AC025048.1, AC025262.1, AC025287.2, AC025766.1, AC026191.1, AC027801.1, AC034102.3, AC044849.1, AC053503.5, AC064836.3, AC067930.1,
AC068205.2, AC068675.1, AC073389.1, AC073508.3, AC073896.4, AC074044.1, AC078883.2, AC079305.1, AC079305.3, AC080013.5, AC083843.2, AC083880.1, AC084018.2, AC087276.2, AC087289.5, AC090607.5, AC091133.3, AC091271.1, AC092119.3, AC092944.1, AC093503.1, AC093620.1, AC093627.3, AC093904.1, AC098850.2,
AC100788.1, AC100791.1, AC103591.3, AC103952.1, AC104662.2, AC105137.2, AC106028.2, AC107926.1, AC110769.2, AC110921.1, AC112220.2, AC114271.1, AC116025.2, AC118553.1, AC120024.1, AC126773.6, AC132872.1, AC132872.2, AC133550.3, AC133552.5, AC135048.3, AC135178.4, AC137630.3, AC142472.1, AC145285.3,
AC145285.6, AC233992.3, AC242426.2, AC242426.3, AC242988.1, AC243585.2, AC244517.12, AC245052.1, ACACA, ACAD11, ACAD9, ACAP1, ACAP2, ACAT2, ACBD4, ACCS, ACIN1, ACLY, ACO1, ACOT11, ACOT13, ACOT7, ACOT8, ACOX1, ACOX3,
ACP2, ACP4, ACSS1, ACSS3, ACTB, ACTG1P22, ACTG1P25, ACTMAP, ACTR10, ACTR1B, ACTR3, ACTR3C, ACTR6, ACVR2A, ACY1, ACYP2, AD000671.3, ADAM10, ADAM15, ADAM22, ADAMTS6, ADAP2, ADAR, ADAT1, ADGB,
ADGB-DT, ADGRG1, ADGRG6, ADGRL1, ADISSP, ADK, ADNP, ADPRHL1, ADRM1, ADSL, ADSS1, AF111167.1, AFF1, AFF4, AFF4-DT, AFG1L, AFG2A, AFG2B, AFG3L1P, AFMID, AGBL3, AGO3, AGPAT1, AGPAT5, AGPS,
AGPS-DT, AGT, AGTRAP, AHCTF1, AHCYL2, AHI1, AHI1-DT, AIDA, AIFM1, AIMP1, AIMP2, AJUBA, AK2, AK7, AK9, AKAP1, AKAP1-DT, AKAP3, AKAP9, AKR1A1, AKR1E2, AKR7A2, AL008638.3, AL020996.1, AL023581.2,
AL023803.3, AL023806.1, AL031665.2, AL034428.1, AL034548.1, AL035420.3, AL035427.1, AL109976.1, AL117335.1, AL118558.3, AL132712.1, AL133343.1, AL133551.1, AL135905.1, AL136301.1, AL136309.4, AL136964.1, AL137009.1, AL138733.2, AL138762.1, AL138966.2, AL139130.1, AL139424.1, AL157813.1, AL157938.2,
AL158151.3, AL158152.2, AL158835.2, AL161937.1, AL162400.1, AL353622.2, AL353708.3, AL353771.1, AL354674.1, AL354892.1, AL354919.2, AL355001.2, AL355490.2, AL356310.1, AL356441.1, AL356488.2, AL356652.1, AL358790.1, AL359182.1, AL359711.2, AL360012.1, AL365356.4, AL365436.2, AL390719.2, AL392046.1,
AL392172.1, AL449266.1, AL449423.1, AL512380.2, AL513211.1, AL513320.1, AL513327.1, AL589923.1, AL592146.1, AL627171.1, AL645941.1, AL645941.3, AL662844.4, AL662889.1, AL691403.2, AL691482.3, ALCAM, ALDH18A1, ALDH1A2, ALDH3A2, ALDH7A1, ALG1, ALG10, ALG10B, ALG11,
ALG13, ALG2, ALG3, ALKBH1, ALKBH2, ALKBH3, ALOX12P2, AMMECR1L, AMN, AMN1, AMOT, AMPD2, AMPD3, AMZ2, ANAPC5, ANAPC7, ANG, ANGEL1, ANGEL2, ANGPTL1, ANGPTL4, ANGPTL8, ANKEF1, ANKFY1, ANKRD11,
ANKRD17, ANKRD17-DT, ANKRD24, ANKRD40, ANKRD42, ANKRD42-DT, ANKRD46, ANKRD49, ANKRD50, ANKRD54, ANKS3, ANKZF1, ANO3, ANO6, ANO7, ANO8, ANP32E, ANTXR1, ANXA4, AOC3, AOPEP, AOX1, AP000769.2, AP000936.1, AP001062.2,
AP001160.3, AP001267.2, AP001432.1, AP001437.1, AP001496.2, AP002761.2, AP003419.2, AP1S1, AP3B1, AP3S2, AP4B1, AP4M1, AP5S1, AP5Z1, APBA3, APBB2, APCDD1L-DT, APEX1, APIP, APOA1, APOA2, APOA5, APOB, APOC3, APOE,
APOL2, APOLD1, APTR, APTX, AQR, ARAP1, ARCN1, ARFGAP1, ARFGAP2, ARFGEF2, ARFIP1, ARGLU1, ARHGAP17, ARHGAP5, ARHGAP6, ARHGDIA, ARHGEF12, ARHGEF3, ARHGEF40, ARID1A, ARID1B, ARID2, ARID3A, ARID4B, ARID5B,
ARIH1, ARK2N, ARL1, ARL13B, ARL14EP, ARL2, ARL2-SNX15, ARL2BP, ARL3, ARL4A, ARL4D, ARL6, ARL6IP1, ARMC10, ARMC6, ARMC8, ARMCX5, ARMCX5-GPRASP2, ARMH1, ARMH3, ARPC3, ARPP19, ARPP21, ARRB1, ARRDC2,
ARRDC3, ASAH2B, ASAP1, ASB1, ASB7, ASB8, ASGR2, ASPSCR1, ASTE1, ASXL1, ASXL2, ATAD2, ATAD3A, ATAT1, ATF1, ATF4, ATF5, ATF6, ATF6-DT, ATG13, ATG14, ATG16L1, ATG3, ATG4B, ATG4C,
ATG5, ATG9A, ATIC, ATM, ATOSA, ATP13A1, ATP13A4, ATP1A1-AS1, ATP2B1, ATP2B4, ATP5F1A, ATP5F1D, ATP5F1E, ATP5MC1, ATP5MF, ATP5MF-PTCD1, ATP5MK, ATP5PFP2, ATP6V0A1, ATP6V0B, ATP6V0D1, ATP6V0D1-DT, ATP6V1B2, ATP6V1E1, ATP6V1E2,
ATP6V1G2, ATP6V1G2-DDX39B, ATP6V1H, ATP7B, ATP8B1-AS1, ATR, ATRX, ATXN1, ATXN1L, ATXN2, ATXN2L, ATXN7L1, AURKA, AURKAIP1, AVL9, AVPI1, AXDND1, AZI2, AZIN2, B3GALT9, B3GAT3, B4GALT6, B9D1, B9D2, BABAM1,
BABAM2, BACE1, BACH2, BAD, BAG6, BAIAP2, BATF3, BAX, BAZ1A, BAZ2B, BBC3, BBIP1, BBOF1, BBS1, BBS10, BBS12, BBS4, BBS9, BCAN-AS2, BCAP29, BCAR3, BCAT2, BCDIN3D-AS1, BCL2L1, BCL2L11,
BCL2L13, BCL2L2, BCL2L2-PABPN1, BCS1L, BDNF-AS, BECN1, BET1, BET1L, BFAR, BHLHE40-AS1, BICRAL, BIN1, BIRC2, BIRC5, BKGD, BLCAP, BLOC1S1, BLOC1S3, BLZF1, BMF, BMP1, BMP2K, BMP2K-DT, BMPR2, BMS1,
BNIP3L, BOD1, BOD1L1, BOK, BOLA1, BORCS7, BORCS8, BPHL, BPTF, BRAF, BRCA1, BRCA2, BRD2, BRD7, BRD8, BRIP1, BRIX1, BRMS1, BROX, BRWD1, BSCL2, BSG, BTBD1, BTBD19, BTBD3,
BTBD7, BTF3, BTF3L4, BTG1, BTN2A3P, BUB3, BUD13, BUD13-DT, BX284668.6, BYSL, C11orf58, C11orf68, C11orf97, C11orf98, C12orf42, C12orf43, C12orf76, C14orf119, C14orf93, C15orf61, C16orf46, C17orf100, C17orf75, C19orf12, C19orf44,
C19orf47, C19orf53, C1orf159, C1orf174, C1orf220, C1QTNF1-AS1, C1QTNF6, C1RL, C1RL-AS1, C20orf96, C2CD2, C2CD3, C2CD5, C2orf42, C2orf68, C2orf92, C3, C3orf86P, C4orf36, C5AR1, C6orf132, C6orf52, C6orf62, C7orf57, C8orf33,
C8orf44, C8orf76, C9orf43, C9orf85, CA11, CA14, CA2, CA5A, CAAP1, CAB39L, CABIN1, CACUL1, CACYBP, CALCOCO2, CALM1, CALM3, CALR3, CAMK1, CAMK2D, CAMK2N1, CAMKMT, CAMLG, CAND1, CANX, CAP1,
CAPG, CAPRIN2, CAPS2, CAPZA1, CARHSP1, CARHSP1-DT, CARS1, CASC2, CASKIN2, CASP2, CASP9, CATIP, CATSPERG, CBFA2T2, CBFB, CBLN3, CBX3, CC2D2A, CCAR2, CCDC12, CCDC121, CCDC124, CCDC13, CCDC137, CCDC14,
CCDC142, CCDC148, CCDC150, CCDC157, CCDC159, CCDC163, CCDC174, CCDC175, CCDC18, CCDC181, CCDC183, CCDC191, CCDC24, CCDC30, CCDC32, CCDC34, CCDC40, CCDC47, CCDC51, CCDC57, CCDC6, CCDC66, CCDC77, CCDC82, CCDC88A,
CCDC88B, CCDC9, CCDC91, CCDC97, CCHCR1, CCL20, CCNB1, CCNC, CCND3, CCNG2, CCNI, CCNJL, CCNL1, CCNT1, CCNT2, CCP110, CCR10, CCSER2, CCT2, CCT4, CCT6B, CCT7, CCT8, CCZ1P1, CD101-AS1,
CD164, CD27-AS1, CD2BP2, CD36, CD46, CD99, CDC14A, CDC25A, CDC25B, CDC27, CDC42BPA, CDC7, CDCA2, CDCA3, CDH24, CDHR3, CDIP1, CDIPT, CDIPTOSP, CDK1, CDK10, CDK11A, CDK12, CDK13, CDK17,
CDK2AP2, CDK3, CDK4, CDK5, CDK5RAP1, CDK6, CDK6-AS1, CDK7, CDK9, CDKL3, CDKN1A, CDKN1B, CDKN2A, CDKN2AIP, CDKN2C, CDR2, CDR2-DT, CDT1, CEACAM16-AS1, CELSR1, CEMIP2, CENPBD1P, CENPC, CENPH, CENPL,
CENPM, CENPN, CENPP, CENPS, CENPS-CORT, CENPU, CENPX, CEP112, CEP126, CEP128, CEP135, CEP152, CEP162, CEP170, CEP250, CEP295NL, CEP41, CEP43, CEP57, CEP68, CEP70, CERS6, CERT1, CFAP161, CFAP184,
CFAP20, CFAP210, CFAP221, CFAP263, CFAP298, CFAP298-TCP10L, CFAP36, CFAP410, CFAP418, CFAP43, CFAP53, CFAP54, CFAP57, CFAP61, CFAP70, CFAP96, CFAP97, CFDP1, CFL1, CFL2, CFLAR, CHCHD10, CHCHD2, CHCHD3, CHCHD5,
CHD2, CHD3, CHD4, CHD8, CHD9, CHDH, CHEK1, CHILL1, CHKA, CHLSN, CHMP1A, CHMP1B, CHMP3, CHMP4B, CHN1, CHN2, CHP1, CHPF, CHRAC1, CHRDL2, CHRM3, CHURC1, CHURC1-FNTB, CIDEB, CIDECP1,
CIMAP1C, CIMAP3, CIMIP5, CIMIP6, CINP, CIP2A, CIPC, CIRBP, CIROZ, CIRSR, CISD2, CISTR, CITED2, CIZ1, CLASP1, CLASRP, CLCC1, CLCN3, CLCN6, CLDN1, CLDN16, CLDN19, CLEC16A, CLIC1, CLK1,
CLK4, CLLU1-AS1, CLN3, CLN8, CLN8-AS1, CLPB, CLTA, CLTC, CLTCL1, CLU, CMC1, CMC2, CMTM3, CMTR2, CNGA1, CNIH2, CNKSR1, CNKSR3, CNN3, CNNM3, CNNM4, CNOT12, CNOT4, CNOT8, CNOT9,
CNP, CNPPD1, CNPY2, CNPY4, CNTNAP1, CNTRL, COA1, COBL, COG4, COIL, COL27A1, COLEC11, COMMD1, COMMD10, COMMD2, COMMD4, COMMD5, COMMD6, COMMD8, COMMD9, COMP, COMT, COPB2, COPB2-DT, COPS2,
COPS3, COPS7B, COPS9, COPZ1, COQ10A, COQ10B, COQ4, COQ6, COQ8B, CORO7, COX10, COX10-DT, COX11, COX15, COX16, COX19, COX20, COX7A2, COXFA4, CPB2-AS1, CPEB4, CPNE1, CPNE3, CPQ, CPSF1,
CPSF4L, CPVL, CRACDL, CRCP, CREB3L4, CREBRF, CREBZF, CRIP1, CRIPT, CRKL, CRNKL1, CROCCP2, CROT, CRYM, CRYZL1, CRYZL2P, CRYZL2P-SEC16B, CSKMT, CSNK1E, CSNK1G2, CSNK2A1, CSNK2B, CSPP1, CSTF1, CSTPP1,
CTDSP1, CTDSP2, CTDSPL2, CTNNB1, CTPS2, CTR9, CTSA, CTSB, CTU1, CUEDC1, CUEDC2, CUL3, CUL4A, CUL5, CUL9, CUTA, CWC15, CWC25, CWC27, CWF19L1, CXADR, CXCL2, CXXC1, CYB561D2, CYB5A,
CYB5B, CYB5D1, CYB5R5, CYBA, CYC1, CYCS, CYFIP1, CYP20A1, CYP2R1, CYP39A1, CYREN, CYSTM1, CYTH2, CZIB, DAD1, DAGLA, DALRD3, DARS2, DAXX, DBF4B, DBF4P2, DBNL, DBR1, DCAF11, DCAF12,
DCAF13, DCAF15, DCAF17, DCAF6, DCDC1, DCLRE1B, DCP1A, DCP1B, DCPH1, DCTN1, DCTN4, DCTN5, DCTN6-DT, DCTPP1, DCUN1D4, DDB2, DDHD1, DDIT4, DDR1, DDRGK1, DDX1, DDX17, DDX18, DDX23, DDX27,
DDX39A, DDX39B, DDX39B-AS1, DDX42, DDX46, DDX47, DDX60L, DEAF1, DECR2, DEF6, DELE1, DENND1B, DENND2B, DENND5A, DENR, DEPDC7, DERL2, DFFA, DGCR2, DGCR8, DGKA, DGLUCY, DGUOK, DHDDS, DHFR2,
DHPS, DHRS1, DHRS2, DHRS3, DHRS4L2, DHRS7, DHX29, DHX32, DHX35, DHX36, DHX37, DHX38, DHX57, DIAPH1, DICER1, DICER1-AS1, DIDO1, DIMT1, DIS3, DIS3L2, DISC1, DKK1, DLG1, DLG2, DLG4,
DLGAP4-AS1, DLL1, DLX2, DLX2-DT, DMAC2, DMAP1, DMC1, DMKN, DMTN, DMWD, DMXL1, DNAAF1, DNAAF10, DNAAF11, DNAAF19, DNAAF3, DNAAF4, DNAAF4-CCPG1, DNAAF5, DNAAF9, DNAH14, DNAH2, DNAH6, DNAH7, DNAI7,
DNAJA1, DNAJA2, DNAJA2-DT, DNAJA3, DNAJB1, DNAJB12, DNAJB13, DNAJB4, DNAJC16, DNAJC19, DNAJC24, DNAJC25, DNAJC25-GNG10, DNAJC5, DNALI1, DNLZ, DNMT3B, DNPEP, DNPEP-AS1, DNTTIP1, DOCK1, DOCK6, DOCK7, DOCK7-DT, DOHH,
DOK4, DPCD, DPF3, DPH3, DPH5, DPH5-DT, DPH6-DT, DPH7, DPM1, DPP8, DPY19L2P2, DPY30, DRAM1, DRAP1, DRC2, DRC4, DRC7, DRC8, DRC9, DRG2, DSE, DSN1, DSTYK, DTWD1, DTX4,
DUS1L, DUS2, DUS3L, DUS4L, DUSP18, DUSP3, DUSP6, DVL2, DXO, DYNC2H1, DYNC2I1, DYNC2I2, DYNC2LI1, DYNLL1, DYNLRB1, DYNLRB2, DYNLT2, DYNLT2B, DYNLT4, DYRK1A, DZANK1, DZIP3, E2F1, E2F2, E2F5,
E2F6, E4F1, EAPP, EARS2, EBAG9, EBLN3P, EBNA1BP2, ECD, ECE2, ECH1, ECHDC1, ECHDC2, ECI1, ECI2, ECI2-DT, EDC4, EDDM13, EDEM3, EDRF1-DT, EEF1A1P23, EEF1B2, EEF1E1, EEF1G, EFCAB12, EFCAB14,
EFCAB7, EFEMP2, EFHB, EFHC1, EFL1, EFNA1, EFNA3, EFTUD2, EGLN1, EGR1, EGR3, EHD1, EHHADH, EHMT2, EIF1B, EIF2AK4, EIF2AP1, EIF2AP2, EIF2AP3, EIF2B1, EIF2B2, EIF2B4, EIF2D, EIF2S2, EIF3A,
EIF3B, EIF3D, EIF3E, EIF3F, EIF3I, EIF4A2, EIF4A3, EIF4ENIF1, EIF4G2, EIF4G3, EIF5A2, EIF5B, ELF1, ELF3, ELK4, ELMOD3, ELOB, ELOVL1, ELOVL6, ELP1, ELP3, EMC2, EMC3, EMC4, EMC9,
EMG1, EMG1-1, EMILIN2, EML6, ENDOG, ENDOV, ENKUR, ENO3, ENOX2, ENPP3, ENSG00000064489, ENSG00000133961, ENSG00000140650, ENSG00000144455, ENSG00000144785, ENSG00000145979, ENSG00000151327, ENSG00000158169, ENSG00000159239, ENSG00000166848, ENSG00000167807, ENSG00000171714, ENSG00000175170, ENSG00000176933, ENSG00000178636,
ENSG00000180385, ENSG00000182621, ENSG00000183674, ENSG00000184414, ENSG00000185168, ENSG00000186301, ENSG00000188002, ENSG00000188185, ENSG00000188365, ENSG00000196096, ENSG00000196295, ENSG00000196605, ENSG00000197912, ENSG00000198211, ENSG00000198948, ENSG00000200084, ENSG00000203441, ENSG00000203498, ENSG00000203546, ENSG00000204060, ENSG00000205534, ENSG00000206145, ENSG00000206417, ENSG00000213160, ENSG00000213888,
ENSG00000214189, ENSG00000215154, ENSG00000215447, ENSG00000215785, ENSG00000215790, ENSG00000217862, ENSG00000218617, ENSG00000223398, ENSG00000224032, ENSG00000224043, ENSG00000224157, ENSG00000224311, ENSG00000224321, ENSG00000224352, ENSG00000224467, ENSG00000224579, ENSG00000224647, ENSG00000224786, ENSG00000225173, ENSG00000225806, ENSG00000225914, ENSG00000225975, ENSG00000226160, ENSG00000227036, ENSG00000227055,
ENSG00000227110, ENSG00000227543, ENSG00000227671, ENSG00000227775, ENSG00000227862, ENSG00000227959, ENSG00000228015, ENSG00000228144, ENSG00000228175, ENSG00000228201, ENSG00000228234, ENSG00000228274, ENSG00000228293, ENSG00000228393, ENSG00000228432, ENSG00000228624, ENSG00000228695, ENSG00000228782, ENSG00000228801, ENSG00000228816, ENSG00000228835, ENSG00000229299, ENSG00000229539, ENSG00000229582, ENSG00000229766,
ENSG00000229785, ENSG00000230124, ENSG00000230161, ENSG00000231113, ENSG00000231222, ENSG00000231294, ENSG00000231304, ENSG00000231802, ENSG00000232098, ENSG00000232104, ENSG00000232296, ENSG00000232406, ENSG00000232885, ENSG00000232917, ENSG00000233396, ENSG00000233720, ENSG00000233766, ENSG00000233797, ENSG00000233825, ENSG00000234509, ENSG00000234625, ENSG00000234678, ENSG00000234690, ENSG00000235042, ENSG00000235084,
ENSG00000235214, ENSG00000235238, ENSG00000235944, ENSG00000236240, ENSG00000236255, ENSG00000237021, ENSG00000237126, ENSG00000237298, ENSG00000237301, ENSG00000237428, ENSG00000237753, ENSG00000238018, ENSG00000238045, ENSG00000238168, ENSG00000238279, ENSG00000238287, ENSG00000238290, ENSG00000244036, ENSG00000244879, ENSG00000245059, ENSG00000245322, ENSG00000245904, ENSG00000246250, ENSG00000246560, ENSG00000247199,
ENSG00000247324, ENSG00000248275, ENSG00000248925, ENSG00000249085, ENSG00000249494, ENSG00000249540, ENSG00000249773, ENSG00000250222, ENSG00000250299, ENSG00000250508, ENSG00000251298, ENSG00000252211, ENSG00000253536, ENSG00000253549, ENSG00000253552, ENSG00000253603, ENSG00000253669, ENSG00000253695, ENSG00000253794, ENSG00000254333, ENSG00000254732, ENSG00000254929, ENSG00000254949, ENSG00000255073, ENSG00000255236,
ENSG00000255432, ENSG00000255507, ENSG00000255508, ENSG00000255568, ENSG00000255663, ENSG00000255966, ENSG00000255968, ENSG00000255992, ENSG00000256028, ENSG00000256206, ENSG00000256407, ENSG00000256861, ENSG00000256950, ENSG00000256966, ENSG00000257135, ENSG00000257155, ENSG00000257489, ENSG00000257512, ENSG00000257800, ENSG00000257839, ENSG00000258017, ENSG00000258101, ENSG00000258186, ENSG00000258311, ENSG00000258325,
ENSG00000258457, ENSG00000258504, ENSG00000258653, ENSG00000258674, ENSG00000258790, ENSG00000258897, ENSG00000258924, ENSG00000259080, ENSG00000259132, ENSG00000259164, ENSG00000259171, ENSG00000259353, ENSG00000259409, ENSG00000259467, ENSG00000259522, ENSG00000259595, ENSG00000259630, ENSG00000259687, ENSG00000259826, ENSG00000259867, ENSG00000259943, ENSG00000260018, ENSG00000260093, ENSG00000260156, ENSG00000260219,
ENSG00000260285, ENSG00000260342, ENSG00000260352, ENSG00000260493, ENSG00000260669, ENSG00000260714, ENSG00000260729, ENSG00000260742, ENSG00000260778, ENSG00000260806, ENSG00000260927, ENSG00000261067, ENSG00000261071, ENSG00000261147, ENSG00000261242, ENSG00000261427, ENSG00000261431, ENSG00000261487, ENSG00000261611, ENSG00000261717, ENSG00000261832, ENSG00000262879, ENSG00000263020, ENSG00000263212, ENSG00000263307,
ENSG00000263884, ENSG00000263963, ENSG00000264538, ENSG00000264575, ENSG00000264920, ENSG00000265008, ENSG00000265451, ENSG00000265818, ENSG00000266501, ENSG00000266824, ENSG00000266929, ENSG00000267001, ENSG00000267140, ENSG00000267280, ENSG00000267314, ENSG00000267740, ENSG00000268061, ENSG00000268173, ENSG00000268230, ENSG00000268400, ENSG00000268790, ENSG00000268858, ENSG00000269054, ENSG00000269303, ENSG00000269307,
ENSG00000269921, ENSG00000269961, ENSG00000270024, ENSG00000270136, ENSG00000270385, ENSG00000270419, ENSG00000270504, ENSG00000270604, ENSG00000270927, ENSG00000270982, ENSG00000271040, ENSG00000271350, ENSG00000271538, ENSG00000271741, ENSG00000271784, ENSG00000271810, ENSG00000271918, ENSG00000271938, ENSG00000271991, ENSG00000272104, ENSG00000272269, ENSG00000272277, ENSG00000272459, ENSG00000272502, ENSG00000272523,
ENSG00000272524, ENSG00000272562, ENSG00000272677, ENSG00000272679, ENSG00000272741, ENSG00000272752, ENSG00000272980, ENSG00000272994, ENSG00000273155, ENSG00000273171, ENSG00000273189, ENSG00000273345, ENSG00000273734, ENSG00000274269, ENSG00000274322, ENSG00000274430, ENSG00000274605, ENSG00000274760, ENSG00000274827, ENSG00000275645, ENSG00000275948, ENSG00000276302, ENSG00000276784, ENSG00000277502, ENSG00000277544,
ENSG00000278050, ENSG00000278144, ENSG00000278952, ENSG00000279183, ENSG00000279257, ENSG00000279259, ENSG00000279407, ENSG00000279423, ENSG00000279491, ENSG00000279628, ENSG00000279631, ENSG00000279692, ENSG00000279901, ENSG00000280134, ENSG00000280187, ENSG00000280201, ENSG00000280233, ENSG00000280306, ENSG00000280417, ENSG00000280429, ENSG00000280607, ENSG00000280671, ENSG00000281010, ENSG00000281126, ENSG00000281311,
ENSG00000281348, ENSG00000281501, ENSG00000282527, ENSG00000282836, ENSG00000282870, ENSG00000282993, ENSG00000283142, ENSG00000283263, ENSG00000283352, ENSG00000283412, ENSG00000283515, ENSG00000283563, ENTPD3-AS1, ENTPD5, ENTPD6, ENTR1, ENY2, EOLA1, EOLA1-DT, EPC1, EPC1-AS1, EPC2, EPCAM, EPCIP-AS1, EPG5,
EPHA2, EPHB4, EPM2A, EPM2AIP1, EPS8, EPS8L3, ERBB2, ERBB3, ERBIN, ERCC1, ERCC5, ERCC6L2, ERCC6L2-AS1, ERCC8, ERF, ERICH4, ERICH6, ERICH6-AS1, ERLIN1, ERMARD, ERN2, ERP29, ERP44, ERRFI1, ESF1,
ESPN, ESRP2, ESRRA, ESYT1, ETAA1, ETFB, ETFRF1, ETV4, EVA1A, EVA1B, EWSR1, EXD1, EXO5, EXOC1, EXOC2, EXOC3L4, EXOC4, EXOC7, EXOG, EXOSC3, EXOSC4, EXOSC6, EXOSC9, EXT1, EXTL2,
EZR, F11, F2, F5, F7, FAAP20, FABP1, FADS2, FAF1, FAHD1, FAM110A, FAM111A, FAM111A-DT, FAM114A2, FAM117A, FAM120B, FAM149B1, FAM161A, FAM161B, FAM174C, FAM185A, FAM187A, FAM193B, FAM204A, FAM209B,
FAM20B, FAM20C, FAM21EP, FAM221B, FAM222A, FAM227B, FAM228B, FAM229B, FAM32A, FAM76B, FANCA, FANCD2, FANCE, FANCL, FANK1, FARS2, FASTKD1, FAU, FAXDC2, FBLL1, FBXL12, FBXL13, FBXL14, FBXL15, FBXL17,
FBXL18, FBXL19, FBXL19-AS1, FBXL5, FBXL8, FBXO22, FBXO24, FBXO28, FBXO31, FBXO33, FBXO36, FBXO38, FBXO4, FBXW7, FCHO2, FDX2, FDXR, FEM1A, FEN1, FERMT1, FGD6, FGFR3P6, FGFR4, FGGY, FHIT,
FIG4, FIGN, FIRRM, FIZ1, FKBP14, FKBP1A, FKBP2, FKBP7, FKBPL, FLJ33534, FLT3LG, FLVCR2, FMC1, FMC1-LUC7L2, FMNL1, FMO5, FNDC3A, FOSB, FOSL2, FOXJ1, FOXJ3, FOXN2, FOXP4, FOXP4-AS1, FOXQ1,
FOXRED1, FOXRED2, FRA10AC1, FRAS1, FRG1, FRG1-DT, FRG1BP, FRG1CP, FSIP1, FST, FTH1, FTO, FTSJ3, FUBP3, FUCA2, FUS, FXYD2, FYB1, FZD8, FZR1, G3BP1, G3BP2, G6PC3, GABARAP, GABARAPL1,
GABPB1, GAD1, GALK2, GALNS, GALNT6, GAMT, GAN, GANC, GAPDH, GAPVD1, GARS1, GART, GAS1, GAS1RR, GAS2L1, GAS5, GATAD2B, GATC, GATM, GBA1, GBF1, GCAT, GCC2, GCFC2, GCHFR,
GCKR, GDAP1, GDE1, GDF15, GDF5, GDF9, GEMIN2, GEMIN6, GEMIN8, GET1, GFER, GFI1, GFI1B, GFM1, GFM2, GGA1, GGA2, GGCT, GGCX, GGNBP2, GGPS1, GHDC, GIHCG, GINS1, GINS3,
GIPC1, GLCE, GLMP, GLO1, GLOD4, GLRX5, GLT8D1, GLTC1, GLUD1P2, GLUL, GLYAT, GMDS, GMFB, GMNN, GMPPA, GNA13, GNAI2, GNAS, GNB2, GNE, GNL1, GNL3, GNS, GOLGA2, GOLGA3,
GOLGA4-AS1, GOLIM4, GOLM2, GON7, GOPC, GORAB, GORASP1, GOT1, GOT1-DT, GPANK1, GPATCH4, GPBP1L1, GPER1, GPN1, GPN3, GPR107, GPR108, GPR135, GPR137, GPR22, GPR35, GPRC5C, GPSM2, GPT, GRAMD1A,
GRB7, GRINA, GRK4, GRN, GRPEL1, GRWD1, GSDMA, GSG1L, GSK3A, GSK3B, GSK3B-DT, GSPT1, GSTCD, GSTM4, GSTO1, GSTO2, GSTP1, GSTZ1, GTF2A1, GTF2A1-AS1, GTF2E1, GTF2F2, GTF2H1, GTF2H3, GTF2H4,
GTF2I, GTF3C1, GTF3C2, GTF3C2-AS2, GTF3C3, GTF3C4, GTF3C5, GTPBP2, GTPBP3, GTPBP6, GTPBP8, GUCD1, GYS1, GZF1, H1-10, H1-2, H1-9P, H2AC13, H2AC15, H2AC20, H2AC21, H2AC6, H2AX, H2AZ1, H2BC12,
H2BC15, H2BC17, H2BC21, H2BC5, H2BC7, H2BC8, H3-3A, H3-3B, H3C10, H3C12, H3C4, H3C9P, H4C16, H6PD, HAAO, HADHA, HADHB, HAGH, HAPSTR1, HARBI1, HAT1, HAUS3, HAUS5, HAUS5-DT, HAUS8,
HBP1, HCFC1, HCFC1R1, HCG18, HCG20, HCG22, HCG25, HCG27, HCG9, HCP5, HDAC11, HDAC11-AS1, HDAC2, HDAC4, HDAC4-AS1, HDAC5, HDDC2, HDGF, HDLBP, HEATR5A, HEATR5A-DT, HECTD1, HELQ, HELZ, HEMK1,
HERC1, HERC3, HERC5, HERPUD1, HES1, HEXA, HEXA-AS1, HEXB, HEXIM1, HEXIM2, HEY2, HIBCH, HID1, HIGD2A, HIGD2B, HIKESHI, HINFP, HINT3, HIPK3, HIRA, HIRIP3, HIST1H3B, HLA-DMA, HLCS, HLF,
HM13, HMG20A, HMG20B, HMGA1, HMGA2, HMGB1, HMGCR, HMGCS1P1, HMGN1, HMGN2, HMGXB4, HMMR, HMOX1, HNF1A-AS1, HNF4A, HNRNPA0, HNRNPA2B1, HNRNPAB, HNRNPC, HNRNPD, HNRNPF, HNRNPH3, HNRNPM, HNRNPUL1, HOMER1,
HOMEZ, HOOK2, HPCAL1, HPS5, HRAS, HROB, HS1BP3, HS2ST1, HS3ST2, HSD11B1L, HSD17B1-AS1, HSD17B11, HSD17B14, HSDL1, HSDL2, HSF4, HSP90AB1, HSP90B1, HSPA1A, HSPA1B, HSPA1L, HSPA5-DT, HSPA8, HSPA9, HSPB1,
HSPB6, HSPBAP1, HSPBP1, HSPH1, HTN1, HTR5A, HUS1, HYAL2, ICA1L, ICAM1, ICE2, ID1, ID2, ID2-AS1, IDE, IDH1, IDH1-AS1, IDH3B, IDS, IER2, IER3, IER5, IFI35, IFNGR1, IFRD1,
IFT122, IFT140, IFT172, IFT20, IFT38, IFT52, IFT54, IFT56, IFT57, IFT74, IFT80, IGF2BP1, IGFLR1, IGHMBP2, IGLVV-66, IK, IKBKG, IKZF3, IL12B, IL18R1, IL4I1, IL5, ILF3, ILF3-DT, IMMT,
IMP4, IMPA1, IMPDH2, INAFM1, INAVA, ING3, INHBE, INKA2, INKA2-AS1, INO80B, INO80B-WBP1, INO80C, INO80E, INPP5D, INSIG2, INTS10, INTS12, INTS14, INTS2, INTS5, INTS6, INTS6-AS1, INTS8, INTU, INVS,
IP6K1, IPO11, IPO4, IPO8, IQANK1, IQCC, IQCE, IQCH, IQCH-AS1, IQCK, IRAK1BP1, IRF2, IRF2BP1, IRF5P1, IRF9, IRGQ, ISCA2, ISOC1, IST1, ISY1, ISY1-RAB43, ITCH, ITFG1, ITFG2, ITFG2-AS1,
ITGA7, ITGA9-AS1, ITGAM, ITGB3BP, ITGB4, ITGB5, ITK, ITPA, ITPKA, ITPR1, ITPR1-DT, ITPR2, ITPRID2, ITPRIP, ITPRIPL2, ITSN1, IZUMO4, JAK2, JAM3, JMJD6, JOSD1, JPT1, JPX, JRKL, JSRP1,
JTB, JTB-DT, JUN, JUND, KANSL1-AS1, KANSL1L, KANSL2, KANSL3, KARS1, KAT14, KAT5, KAT7, KATNB1, KATNIP, KBTBD2, KBTBD4, KCMF1, KCNB1, KCNJ11, KCTD10, KCTD20, KCTD21, KCTD3, KCTD5, KCTD7
